# negative regulation of steroid biosynthetic process

Organism: Homo sapiens
Source: Harmonizome dataset GO Biological Process Annotations 2025
Set type: biological process
Association: gene-biological process associations from curated gene annotations
Measurement: association by literature curation

Any process that decreases the frequency, rate or extent of the chemical reactions and pathways resulting in the formation of steroids, compounds with a 1,2,cyclopentanoperhydrophenanthrene nucleus. (Gene Ontology, GO_0010894)

Genes (11):
NR0B1, NFKB1, GFI1, FGF19, WNT4, SNAI2, BMP2, DKKL1, PROX1, SNAI1, BMP5

Link: http://amigo.geneontology.org/amigo/term/GO:0010894
